Organism: Rattus norvegicus
Source: Rat Genome Database disease ontology annotations
Evidence codes: ISO sequence orthology

Genes annotated directly (2):
- Alk (ALK receptor tyrosine kinase): ISO from CTD PMID:21430068
- Ppfibp1 (PPFIB scaffold protein 1): ISO from CTD PMID:21430068

Disease: pulmonary plasma cell granuloma
A lung disease that is characterized by an inflammatory lesion that is composed of plasma cells and fibrous tissue.
Identifier: DOID:3677
Synonyms: Inflammatory Pseudotumor of Lung; Inflammatory Pulmonary Pseudotumor; Inflammatory Pulmonary Pseudotumors; lymphocytic pseudotumor of lung; Plasma Cell Granuloma of Lung; sclerosing hemangiocytoma of lung
Parent terms: is a lung disease
